Organism: Homo sapiens
Source: Rat Genome Database disease ontology annotations
Evidence codes: IAGP association of genotype and phenotype

Genes annotated directly (44):
- DNHD1 (dynein heavy chain domain 1): IAGP from ClinVar PMID:25741868
- PIGQ (phosphatidylinositol glycan anchor biosynthesis class Q): IAGP from ClinVar PMID:16199547
- HADHB (hydroxyacyl-CoA dehydrogenase trifunctional multienzyme complex subunit beta): IAGP from ClinVar PMID:25741868
- HMBS (hydroxymethylbilane synthase): IAGP from ClinVar PMID:11013452
- PTPN11 (protein tyrosine phosphatase non-receptor type 11): IAGP from ClinVar PMID:11704759
- EZH1 (enhancer of zeste 1 polycomb repressive complex 2 subunit): IAGP from ClinVar PMID:25741868
- PHIP (PHIP subunit of CUL4-Ring ligase complex): IAGP from ClinVar PMID:25741868
- VARS2 (valyl-tRNA synthetase 2, mitochondrial): IAGP from ClinVar PMID:12345
- KMT2E (lysine methyltransferase 2E (inactive)): IAGP from ClinVar PMID:25741868
- RINT1 (RAD50 interactor 1): IAGP from ClinVar PMID:25741868
- CREBBP (CREB binding lysine acetyltransferase): IAGP from ClinVar PMID:25741868
- IQSEC2 (IQ motif and Sec7 domain ArfGEF 2): IAGP from ClinVar
- NARS2 (asparaginyl-tRNA synthetase 2, mitochondrial): IAGP from ClinVar PMID:25741868
- ASXL2 (ASXL transcriptional regulator 2): IAGP from ClinVar PMID:27693232
- TRIO (trio Rho guanine nucleotide exchange factor): IAGP from ClinVar; IAGP from ClinVar PMID:25741868
- NAA15 (N-alpha-acetyltransferase 15, NatA auxiliary subunit): IAGP from ClinVar PMID:25741868
- PADI3 (peptidyl arginine deiminase 3): IAGP from ClinVar PMID:25741868
- HFE (homeostatic iron regulator): IAGP from ClinVar PMID:25741868
- ABCC8 (ATP binding cassette subfamily C member 8): IAGP from ClinVar PMID:16885549; IAGP from ClinVar PMID:25741868
- NSD1 (nuclear receptor binding SET domain protein 1): IAGP from ClinVar; IAGP from ClinVar PMID:25741868
- TTC7A (tetratricopeptide repeat domain 7A): IAGP from ClinVar PMID:25174867; IAGP from ClinVar PMID:25741868
- CIT (citron rho-interacting serine/threonine kinase): IAGP from ClinVar PMID:25741868
- WAC (WW domain containing adaptor with coiled-coil): IAGP from ClinVar PMID:25741868
- GPC3 (glypican 3): IAGP from ClinVar PMID:26321508
- HNF4A (hepatocyte nuclear factor 4 alpha): IAGP from ClinVar PMID:10768098
- ZFX (zinc finger protein X-linked): IAGP from ClinVar PMID:25741868
- DNMT1 (DNA methyltransferase 1): IAGP from ClinVar PMID:28492532
- ZBTB18 (zinc finger and BTB domain containing 18): IAGP from ClinVar
- KCNJ11 (potassium inwardly rectifying channel subfamily J member 11): IAGP from ClinVar PMID:17635943; IAGP from ClinVar PMID:18073297
- UGP2 (UDP-glucose pyrophosphorylase 2): IAGP from ClinVar PMID:25741868
- PSMB9 (proteasome 20S subunit beta 9): IAGP from ClinVar PMID:25741868
- RAF1 (Raf-1 proto-oncogene, serine/threonine kinase): IAGP from ClinVar PMID:24033266
- COL12A1 (collagen type XII alpha 1 chain): IAGP from ClinVar PMID:16199547
- GATAD2B (GATA zinc finger domain containing 2B): IAGP from ClinVar PMID:25741868
- DYRK1A (dual specificity tyrosine phosphorylation regulated kinase 1A): IAGP from ClinVar PMID:25707398; IAGP from ClinVar PMID:25944381
- TRIP11 (thyroid hormone receptor interactor 11): IAGP from ClinVar PMID:25741868
- POMP (proteasome maturation protein): IAGP from ClinVar PMID:25741868
- PIK3CA (phosphatidylinositol-4,5-bisphosphate 3-kinase catalytic subunit alpha): IAGP from ClinVar; IAGP from ClinVar PMID:22209294
- MAGEL2 (MAGE family member L2): IAGP from ClinVar PMID:25741868
- NPC1 (NPC intracellular cholesterol transporter 1): IAGP from ClinVar PMID:28492532
- CAMK2B (calcium/calmodulin dependent protein kinase II beta): IAGP from ClinVar
- MAST3 (microtubule associated serine/threonine kinase 3): IAGP from ClinVar PMID:25741868
- GH1 (growth hormone 1): IAGP from ClinVar PMID:25741868
- USP9X (ubiquitin specific peptidase 9 X-linked): IAGP from ClinVar PMID:25741868

Disease: Neonatal Hypoglycemia, Simulating Foetopathia Diabetica
Identifier: DOID:9006009
Synonyms: Neonatal Hypoglycemia
Parent terms: is a Infant, Newborn, Diseases; is a hypoglycemia
